# Immune cell, Undefined

Organism: Homo sapiens
Source: CellMarker 2.0
Tissue: Undefined
Condition: normal

Marker genes (4):
- PTPRC (protein tyrosine phosphatase receptor type C): experiment (PMID 31209336)
- CD37 (CD37 molecule): review (PMID 32883324)
- FCER1G (Fc epsilon receptor Ig): experiment (PMID 31209336)
- MYO1G (myosin IG): review (PMID 32883324)

Cell Ontology: CL:0000738
Papers: A cellular census of human lungs identifies novel cell states in health and in asthma. Nature medicine 2019 (PMID 31209336) | EPISCORE: cell type deconvolution of bulk tissue DNA methylomes from single-cell RNA-Seq data. Genome biology 2020 (PMID 32883324)
